polar body extrusion after meiotic divisions
Caenorhabditis elegans, Gene Ontology annotations

The cell cycle process in which two small cells are generated, as byproducts destined to degenerate, as a result of the first and second meiotic divisions of a primary oocyte during its development to a mature ovum. One polar body is formed in the first division of meiosis and the other in the second division; at each division, the cytoplasm divides unequally, so that the polar body is of much smaller size than the developing oocyte. At the second division in which a polar body is formed, the polar body and the developing oocyte each contain a haploid set of chromosomes.

Identifier: GO:0040038
Parent terms: is a meiotic cytokinesis; part of female meiotic nuclear division
Aspect: biological process
Evidence codes: IGI genetic interaction; IMP mutant phenotype

Genes annotated directly (21):
- ani-1 (Anillin-like protein 1): involved in, IMP PMID:15930113
- atx-2 (Ataxin-2 homolog;Sm domain-containing protein): involved in, IMP PMID:27689799
- cdc-14 (Tyrosine-protein phosphatase cdc-14): involved in, IMP PMID:12213836
- csc-1 (Chromosome segregation and cytokinesis defective protein 1): involved in, IMP PMID:12707312
- cyk-4 (Rac GTPase-activating protein 1): involved in, IMP PMID:10871280; IMP PMID:17848508
- cyp-31A2 (CYtochrome P450 family): involved in, IGI with cyp-31A3 PMID:19368796
- cyp-31A3 (CYtochrome P450 family): involved in, IGI with cyp-31A2 PMID:19368796
- egg-3 (Protein tyrosine phosphatase-like protein egg-3): involved in, IMP PMID:17869112
- egg-4 (Inactive protein-tyrosine phosphatase egg-4): involved in, IGI with egg-5 PMID:19879147
- egg-5 (Inactive protein-tyrosine phosphatase egg-5): involved in, IGI with egg-4 PMID:19879147
- fzy-1 (WD repeat-containing protein fzy-1): involved in, IMP PMID:12498686
- ify-1 (Securin-like protein): involved in, IMP PMID:12498686
- kca-1 (Kinesin Cargo Adaptor): involved in, IMP PMID:15883196
- klc-1 (Kinesin light chain): involved in, IGI with klc-2 PMID:15883196; IMP PMID:15883196
- klc-2 (Kinesin light chain): involved in, IGI with klc-1 PMID:15883196; IMP PMID:15883196
- plk-1 (Serine/threonine-protein kinase plk-1): involved in, IMP PMID:10660671
- ppfr-1 (Serine/threonine-protein phosphatase 4 regulatory subunit 1): involved in, IMP PMID:19087961
- rack-1 (Small ribosomal subunit protein RACK1): involved in, IMP PMID:19158384
- sep-1 (Separin homolog sep-1): involved in, IMP PMID:11728305; IMP PMID:21878498
- unc-116 (Kinesin heavy chain): involved in, IMP PMID:15883196
- zen-4 (Kinesin-like protein): involved in, IMP PMID:9693365
